Relations of Homo sapiens APOA5 in curated interaction databases, through Pathway Commons

APOA5 interacts with ACSF2 (IntAct/BioGRID) [PMID 32296183]; BMP10 (IntAct/BioGRID) [PMID 32296183]; CMTM3 (IntAct/BioGRID) [PMID 32296183]; CMTM5 (IntAct/BioGRID) [PMID 32296183]; CMTM6 (IntAct/BioGRID) [PMID 32296183]; FAM20C (IntAct) [PMID 22582013]; FAS (BioGRID) [PMID 21988832]; HNF4A (BIND) [PMID 14988562]; LPL (IntAct) [PMID 15178420]; MORN4 (IntAct/BioGRID) [PMID 32296183]; MYG1 (IntAct/BioGRID) [PMID 32296183]; RAB5B (BioGRID) [PMID 21988832]; SELENOS (IntAct/BioGRID) [PMID 32296183]; SMARCD1 (BioGRID) [PMID 21988832]; TMEM120B (IntAct/BioGRID) [PMID 32296183]; TMEM19 (IntAct/BioGRID) [PMID 32296183]; TMEM43 (IntAct/BioGRID) [PMID 32296183]; TTPA (IntAct/BioGRID) [PMID 32296183]; YIF1A (IntAct/BioGRID) [PMID 32296183].